Organism: Homo sapiens
Source: miEAA, NPInter mature

microRNAs (15):
hsa-miR-1293 hsa-miR-1972 hsa-miR-203a-3p hsa-miR-30a-3p hsa-miR-30b-3p hsa-miR-30c-1-3p hsa-miR-30d-3p hsa-miR-30e-3p hsa-miR-3154 hsa-miR-3163 hsa-miR-323a-3p hsa-miR-493-3p hsa-miR-548m hsa-miR-548s hsa-miR-876-3p

microRNA set: SLC44A3
